Cell type: Glial cell, Enteric neural crest
Species: Mus musculus
Database: CellMarker 2.0
Cell Ontology: CL:0000125
Papers: Activation of Hedgehog Signaling Promotes Development of Mouse and Human Enteric Neural Crest Cells, Based on Single-Cell Transcriptome Analyses. Gastroenterology 2019 (PMID 31442438)
Tissue: Enteric neural crest
Condition: normal

Marker genes (3):
- Fabp7 (fatty acid binding protein 7, brain): experiment (PMID 31442438)
- Plp1 (proteolipid protein (myelin) 1): experiment (PMID 31442438)
- Sox10 (SRY (sex determining region Y)-box 10): experiment (PMID 31442438)
